Gene signatures from one study
Organism: Homo sapiens
Source: MSigDB 2026.2.Hs, chemical and genetic perturbations
Publication: Liu BH et al., PMID 18332864

Most human cancers are characterized by genetic aberrations accompanied by altered expression and function of numerous genes. Applying genome-wide, microarray gene expression analysis to identify deregulated genes in different tumour types can provide potential gene candidates as diagnostic and prognostic tools and promising targets for drug development. However, the detection of deregulated genes with low levels of expression remains a major challenge. In this study, we have designed a strategy, termed modified suppression subtractive hybridization (mSSH), to identify genes encoding rare transcripts. The strategy entails incorporating the T(7)-promoter sequence at the 5' end of the noncoding cDNA strand during first strand cDNA synthesis to generate unidirectional antisense RNA from the resultant cDNA following conventional SSH. These transcripts are subsequently analysed by Affymetrix oligonucleotide gene arrays. Here, we have used five hepatocellular carcinoma (HCC), five breast carcinoma and four nasopharyngeal carcinoma (NPC) biopsies separately as testers and their corresponding normal biopsies as drivers to enrich for low abundance tumour type-specific transcripts. The total detectable number of probe sets following mSSH was reduced almost 10-fold in comparison to those detected for the same resected tumour tissues without undergoing subtraction, thus yielding a subtraction efficacy of over 90%. Using this experimental approach, we have identified 48 HCC-specific, 45 breast carcinoma-specific, and 83 NPC-specific genes. In addition, 115 genes were upregulated in all the three cancer types. When compared to gene-profiling data obtained without mSSH, the majority of these identified transcripts were of low abundance in the original cancer tissues. mSSH can therefore serve as a comprehensive molecular strategy for pursuing functional genomic studies of human cancers.

LIU_BREAST_CANCER
Low abundance transcripts specific for breast cancer. Source: Supplementary Data 2B.
31 genes: ANP32E, CHD9, DHX16, EIF1, ERCC2, FAN1, FAU, FCN2, FNDC5, FTH1P5, GGTLC1, GIT2, HENMT1, HNRNPA0, HNRNPA1, IRAG1-AS1, KASH5, KPNB1, MLPH, MT-ND4, NCOR1, NRN1, NYX, PCYT1A, PTMA, RASSF8, SCN8A, SIGLEC1, SMUG1, TUBB6, ZNF470

LIU_COMMON_CANCER_GENES
Low abundance transcripts common to nasopharyngeal carcinoma (NPC), breast and liver tumors. Source: Supplementary Data 2D.
68 genes: ALMS1, ANAPC16, ATF7IP, ATP6V0A1, ATP8B1, B2M, BRPF1, CCDC152, CDK13, COL11A2, DAP3, DBT, DDX27, DDX59, ENSG00000229839, ERC1, F7, FGFR1, FOXP1, GATAD2A, GPBP1, GTSE1, HAUS2, HNRNPDL, HSPE1, INTS4, LARS1, LIMD1, LRRFIP1, MINDY1, MT-CO3, MT-ND3, NDUFS8, NOP56, NSMCE2, NUMBL, OCIAD1, PCLAF, PDE4C, PDF, PGF, POLR1B, PRDX2, PRR11, RAB11FIP1, RPL34, RPL41, SCAMP2, SERP1, SLC22A3, SLC35D4, SLC35E1, SLFN5, SPG21, SYNCRIP, TCF7, TLE1, TMBIM4, TUBGCP2, UACA, UBE2D4, UBXN2A, USP34, WRAP53, ZC3H7B, ZNF160, ZNF252P, ZNF611

LIU_LIVER_CANCER
Low abundance transcripts specific to hepatocellular carcinoma (HCC). Source: Supplementary Data 2A.
35 genes: AIMP2, APOA2, AZGP1, BICDL2, CATSPER2, CYP8B1, DDR2, DDX31, DOK1, DSCAML1, DYRK1B, ECH1, FADS3, FBXL6, FHL1, GEMIN2, HAO2, IRF6, MAN1B1-DT, MMP19, MUC12-AS1, NMB, PPIL2, RLIM, RXRG, SAXO4, SERPINA1, SFXN2, SLC22A31, SZT2, THRA, TMEM9B, USP21, ZFPM1, ZYX

LIU_NASOPHARYNGEAL_CARCINOMA
Low abundance transcripts specific to nasopharyngeal carcinoma (NPC). Source: Supplementary Data 2C.
71 genes: EIF1AX, GGCX, CDC40, IPO9, TGFBR3, CD4, CD74, HSPD1, OR3A3, HLA-A, SLC26A9, EPOR, PHC3, PIN4, EDNRB, IFNA7, ARPC2, SLC7A1, IGLC2, SMARCD1, DDOST, SESN3, MAT2A, ADAM8, GM2A, SULT1A1, NUCKS1, PITPNA, PHF20, ZNF174, RAB26, CACNA1A, JUP, RAP2C, HLA-DQA1, BTF3, ENSG00000260937, PELI1, FBXW4, IGHG1, CYREN, SEC16A, RTF2, LGALS1, INPP1, MAPK1IP1L, CD59, SMDT1, HMBS, WIPI2, RPL3, THUMPD2, FOXC1, DNASE1L3, TBL1XR1, TAL1, RNF10, ANAPC16, DDX41, SET, SERBP1, SLC44A4, PRKCI, DDX17, SSR1, B4GALT3, RGL2, RAC2, UBE2L3, SELPLG, RAB8A
